Organism: Macaca mulatta
Source: Gene Ontology annotations
Aspect: biological process
Evidence codes: IEA electronic annotation

Genes annotated directly (1):
- GLYAT (glycine-N-acyltransferase): involved in, IEA

GO term: benzoyl-CoA metabolic process
The chemical reactions and pathways involving benzoyl-CoA.
Identifier: GO:1901787
Synonyms: benzoyl-CoA metabolism
Parent terms: is a acyl-CoA metabolic process
